# Dopamine metabolism(Homo sapiens)

Organism: Homo sapiens
Source: Harmonizome dataset WikiPathways Pathways 2014
Set type: pathway

Genes (13):
- COMT (catechol-O-methyltransferase)
- PRKACB (protein kinase cAMP-activated catalytic subunit beta)
- TYR (tyrosinase)
- MAOA (monoamine oxidase A)
- PPP2CA (protein phosphatase 2 catalytic subunit alpha)
- PPP2CB (protein phosphatase 2 catalytic subunit beta)
- PRKACA (protein kinase cAMP-activated catalytic subunit alpha)
- MAOB (monoamine oxidase B)
- SOD1 (superoxide dismutase 1)
- NQO1 (NAD(P)H quinone dehydrogenase 1)
- DDC (dopa decarboxylase)
- TH (tyrosine hydroxylase)
- PRKACG (protein kinase cAMP-activated catalytic subunit gamma)

Link: http://www.wikipathways.org/instance/WP2436_r71387
